GO term: protein K63-linked ubiquitination
Species: Dictyostelium discoideum
Database: Gene Ontology annotations
Description: A protein ubiquitination process in which a polymer of ubiquitin, formed by linkages between lysine residues at position 63 of the ubiquitin monomers, is added to a protein. K63-linked ubiquitination does not target the substrate protein for degradation, but is involved in several pathways, notably as a signal to promote error-free DNA postreplication repair.
Identifier: GO:0070534
Synonyms: protein K63-linked polyubiquitination
Parent terms: is a protein polyubiquitination
Aspect: biological process
Evidence codes: IBA biological aspect of ancestor; ISS sequence or structural similarity

Genes annotated directly (3):
- prp19 (WD40 repeat-containing protein): involved in, ISS
- ube2n (hypothetical protein): involved in, IBA
- ube2v (hypothetical protein): involved in, IBA
